Gene set: pigmentary
Species: Homo sapiens
Database: Harmonizome dataset GeneRIF Biological Term Annotations
Set type: biological term
Association: gene-biological term associations from literature-supported statements describing functions of genes
Measurement: association by literature curation

Genes (13):
- NR2E3 (nuclear receptor subfamily 2 group E member 3)
- TP63 (tumor protein p63)
- CFH (complement factor H)
- OCA2 (OCA2 melanosomal transmembrane protein)
- TYRP1 (tyrosinase related protein 1)
- RNU4ATAC (RNA, U4atac small nuclear)
- PAX3 (paired box 3)
- MDM2 (MDM2 proto-oncogene)
- LOXL1 (lysyl oxidase like 1)
- MC1R (melanocortin 1 receptor)
- IFNG (interferon gamma)
- MITF (melanocyte inducing transcription factor)
- MTHFR (methylenetetrahydrofolate reductase)
